Organism: Homo sapiens
Source: ChEA3, Enrichr query co-occurrence library
Content: the 300 genes that most often appear with the factor in gene lists submitted for enrichment analysis

Co-occurring genes (299):
BHLHE40, FOS, EGR1, JUNB, JUN, ATF3, DUSP12, CDKN1A, THBS1, KLF6, GADD45B, NFIL3, DUSP5, SOCS3, NR4A1, CEBPB, IER3, MAFF, PXDN, BTG2, DDIT4, CCN1, DUSP6, KLF4, ZFP36,
FOSB, AHNAK, CD44, TRIB1, TNFAIP3, SGK1, MYC, HOOK2, SERPINE1, EGR2, NDRG1, NR4A3, CSRNP1, ERRFI1, NR4A2, VEGFA, PHLDA1, CEBPD, PFKFB3, NCOA3, ZFP36L1, EMP1, BCL6, IRS2, ADM,
HBEGF, ICAM1, LMNA, SLC2A1, SIK1, PPP1R15A, CCN2, ADAMTS1, PLAUR, PTGS2, NFKBIA, ANXA1, ETS2, RGS2, DDR2, GADD45A, ANXA2, RHOB, KLF10, TNFRSF12A, DLEC1, DUSP4, ID2, TXNIP, RUNX1,
VIM, PGAP3, FN1, IRF1, PLK2, SDC4, NFKBIZ, AURKB, BTG1, BCL3, LONP1, FOSL1, S100A10, GEM, CCL2, MYOF, SMAD7, TGM2, HMOX1, TINAGL1, LGALS1, LGALS3, ID3, ARID5B, TIPARP,
SLC2A3, MT2A, KDM6B, JUND, CNTN1, TGFBI, EPHA2, LITAF, S100A6, NEDD9, ENC1, SERPINB8, ACTN1, PLAU, CCND1, IER2, IER5, MCL1, POLR1G, NAMPT, RND3, LIF, ETS1, CYP1B1, MYH9,
EGR3, MAFB, ZFP36L2, ID1, IGFBP3, HHAT, SMAD3, TNC, KLF9, GADD45G, MAP3K8, SOX4, PMAIP1, GATD3, TUBB6, ABCA1, CCND2, PMEPA1, STAT3, EPAS1, GSN, PDE4B, CXCL2, MXD1, CITED2,
SMIM29, ARL4C, COL1A1, SLC7A5, TGIF1, GDF15, INHBA, TSC22D3, TGFB2, FLNB, ITM2C, LDLR, PRSS23, NRP1, SLC38A1, TNFAIP2, MRTFA, INSIG1, S100A11, KLF2, CAV1, TAGLN2, HSPB1, IL1R1, SLC38A2,
CXCR4, TIMP2, ITGA5, TPM1, ARRDC3, TIMP3, TRAF3, CSF1, CXCL10, TIMP1, ELL2, JAG1, COL4A1, BIRC3, VCL, TAGLN, CD9, OSMR, PRNP, IFITM3, CAVIN1, RGS16, SERPINH1, PRDM1, FHL2,
HIF1A, MIDN, PLK3, VCAN, GBP2, COL5A1, PDPK1, FKBP5, CLIC4, AHR, IGFBP5, CXXC1, IRF2BP2, SYNPO, FLNA, FTH1, NUPR1, PLEC, CREM, HIVEP2, PLPPR3, SPARC, LRIG1, VSIG2, TNFRSF1B,
MYADM, SPRY4, SOCS2, PIM3, AKAP12, ARID5A, DUSP10, TGFBR2, THBD, COL4A2, MMP14, PTP4A3, STAT1, ST3GAL1, B4GALT1, IL6ST, ALCAM, SLC7A11, TPM4, METRNL, FOXO3, HECA, CLU, ZYX, PIK3R1,
CTDSP2, LOXL2, CEMIP2, FOXO1, PTGER4, GLUL, FNDC3B, AMOTL2, SDC1, MAF, STC2, CSTB, UPP1, BASP1, CPEB4, SLC16A3, SPSB1, NFKB2, CRIM1, KLF5, C3, NIBAN1, IGFBP4, REL, HOOK1,
GJA1, NR3C1, MARCKS, PTP4A1, EGFR, ZMIZ1, MICAL2, EMP3, DAB2, DHRS3, FRMD6, EZR, ACTB, FURIN, TNS1, NFKB1, CSRP1, TENT5A, ANXA3, NOTCH2, CXCL1, FGFR1, ACTA2, NELL2

Transcription factor: FOSL2 (FOS like 2, AP-1 transcription factor subunit)
